Curated Gene Ontology annotations of one organism
Evidence codes: EXP inferred from experiment; IDA direct assay; IMP mutant phenotype; IPI physical interaction; ISS sequence or structural similarity

ATP-binding cassette (ABC) transporter complex (cellular component, GO:0043190)
- cbiO (Cobalt import ATP-binding protein CbiO): part of, IDA PMID:20868747
- cbiN (Cobalt transport protein CbiN): part of, IDA PMID:20868747
- nikO (Nickel import ATP-binding protein NikO): part of, IDA PMID:16352848
- cbiQ (Cobalt transport protein CbiQ): part of, IDA PMID:20868747
- nikMN (Fused nickel transport protein NikMN): part of, IDA PMID:16352848
- cbiM (Cobalt transport protein CbiM): part of, IDA PMID:20868747
- nikQ (Nickel transport protein NikQ): part of, IDA PMID:16352848

bacterial microcompartment (cellular component, GO:0031469)
- pduL (Phosphate propanoyltransferase): located in, ISS

cytoplasm (cellular component, GO:0005737)
- soxB (Sarcosine oxidase subunit beta): located in, ISS
- ntrB (Sensory histidine kinase/phosphatase NtrB): located in, ISS
- xsc (Sulfoacetaldehyde acetyltransferase): located in, ISS
- ntrC (DNA-binding transcriptional regulator NtrC): located in, ISS
- tpa (Taurine--pyruvate aminotransferase): located in, ISS

plasma membrane (cellular component, GO:0005886)
- ccoP (Cbb3-type cytochrome c oxidase subunit CcoP): located in, ISS

plasma membrane-derived chromatophore membrane (cellular component, GO:0042717)
- rnfA (Ion-translocating oxidoreductase complex subunit A): located in, EXP PMID:9154934
- rnfB (Ion-translocating oxidoreductase complex subunit B): located in, EXP PMID:9154934

protein-DNA complex (cellular component, GO:0032993)
- regA1 (Photosynthetic apparatus regulatory protein RegA): part of, IPI with RefSeq:NC_014034.1 PMID:10400592

15-cis-phytoene synthase activity (molecular function, GO:0046905)
- crtB (Phytoene synthase): enables, ISS

ABC-type nickel transporter activity (molecular function, GO:0015413)
- nikO: enables, EXP PMID:16352848

DNA-binding transcription repressor activity (molecular function, GO:0001217)
- regA1: enables, IPI with RefSeq:NC_014034.1 PMID:10400592

FAD binding (molecular function, GO:0071949)
- crtI (Phytoene desaturase (neurosporene-forming)): enables, IDA PMID:8830054

L-erythro-3-methylmalyl-CoA lyase activity (molecular function, GO:0043959)
- mcl1 (L-malyl-CoA/beta-methylmalyl-CoA lyase): enables, ISS

geranylgeranyl diphosphate synthase activity (molecular function, GO:0004311)
- crtE (Geranylgeranyl diphosphate synthase): enables, ISS

guanine phosphoribosyltransferase activity (molecular function, GO:0052657)
- hpt (Hypoxanthine-guanine phosphoribosyltransferase): enables, ISS

hydro-lyase activity (molecular function, GO:0016836)
- crtC (Acyclic carotenoid 1,2-hydratase): enables, IDA PMID:12745254

hypoxanthine phosphoribosyltransferase activity (molecular function, GO:0004422)
- hpt: enables, ISS

identical protein binding (molecular function, GO:0042802)
- bioY (Biotin transporter BioY): enables, IPI with UniProtKB:D5ARG8 PMID:22707707
- RCAP_rcc03261 (Mop domain-containing protein): enables, IPI with UniProtKB:D5ARW3 PMID:19502397

malyl-CoA lyase activity (molecular function, GO:0050083)
- mcl1: enables, ISS

metal ion binding (molecular function, GO:0046872)
- mcl1: enables, ISS

ornithine-acyl [acyl carrier protein] N-acyltransferase activity (molecular function, GO:0043810)
- olsB (L-ornithine N(alpha)-acyltransferase): enables, ISS

oxidoreductase activity, acting on paired donors, with incorporation or reduction of molecular oxygen (molecular function, GO:0016705)
- bluB (5,6-dimethylbenzimidazole synthase): enables, ISS

oxidoreductase activity, acting on the CH-CH group of donors (molecular function, GO:0016627)
- crtI: enables, IDA PMID:8830054

phosphorelay response regulator activity (molecular function, GO:0000156)
- regA2 (Response regulatory domain-containing protein): enables, IDA PMID:10347192

protein binding (molecular function, GO:0005515)
- bchN (Light-independent protochlorophyllide reductase subunit N): enables, IPI with UniProtKB:P26163 PMID:20400946
- ccoP: enables, IPI with UniProtKB:O30729 PMID:18556791
- bchI (Magnesium-chelatase 38 kDa subunit): enables, IPI with UniProtKB:P26175 PMID:20223218; enables, IPI with UniProtKB:P26175 PMID:20955518
- RCAP_rcc03261: enables, IPI with UniProtKB:Q08386 PMID:19502397
- bchD (Magnesium-chelatase 60 kDa subunit): enables, IPI with UniProtKB:P26239 PMID:20223218; enables, IPI with UniProtKB:P26239 PMID:20955518
- bchB (Light-independent protochlorophyllide reductase subunit B): enables, IPI with UniProtKB:P26164 PMID:20400946

protein histidine kinase activity (molecular function, GO:0004673)
- ntrB: enables, ISS

sarcosine oxidase activity (molecular function, GO:0008115)
- soxB: enables, ISS

spheroidene monooxygenase activity (molecular function, GO:0043823)
- crtA (Spheroidene monooxygenase): enables, EXP PMID:19136077

sulfoacetaldehyde acetyltransferase activity (molecular function, GO:0050487)
- xsc: enables, ISS

tRNA dihydrouridine synthase activity (molecular function, GO:0017150)
- dus (Probable tRNA-dihydrouridine synthase): enables, ISS

taurine:pyruvate transaminase activity (molecular function, GO:0031299)
- tpa: enables, ISS

transcription cis-regulatory region binding (molecular function, GO:0000976)
- regA1: enables, IPI with RefSeq:NC_014034.1 PMID:10400592

bacteriochlorophyll biosynthetic process (biological process, GO:0030494)
- bchF (2-vinyl bacteriochlorophyllide hydratase): involved in, IMP PMID:8158642
- bchE (Anaerobic magnesium-protoporphyrin IX monomethyl ester cyclase): involved in, IMP PMID:8158642
- bchJ (Bacteriochlorophyll synthase 23 kDa chain): involved in, IMP PMID:8158642

carotene biosynthetic process (biological process, GO:0016120)
- crtI: involved in, IDA PMID:8830054

carotenoid biosynthetic process (biological process, GO:0016117)
- crtB: involved in, ISS

carotenoid metabolic process (biological process, GO:0016116)
- crtC: involved in, IDA PMID:12745254

cobalamin biosynthetic process (biological process, GO:0009236)
- bluB: involved in, ISS

cobalt ion transport (biological process, GO:0006824)
- cbiO: involved in, IDA PMID:20868747
- cbiN: involved in, IDA PMID:20868747
- cbiQ: involved in, IDA PMID:20868747
- cbiM: involved in, IDA PMID:20868747

geranylgeranyl diphosphate biosynthetic process (biological process, GO:0033386)
- crtE: involved in, ISS

negative regulation of DNA-templated transcription (biological process, GO:0045892)
- lexA (LexA repressor): involved in, EXP PMID:26833411

nickel cation transport (biological process, GO:0015675)
- nikO: involved in, IDA PMID:16352848
- nikMN: involved in, IDA PMID:16352848
- nikQ: involved in, IDA PMID:16352848

phosphorelay signal transduction system (biological process, GO:0000160)
- regA2: involved in, IDA PMID:10347192

photosynthesis (biological process, GO:0015979)
- cycY (Cytochrome c-type cyt cy): involved in, IMP PMID:8385603

positive regulation of cytochrome-c oxidase activity (biological process, GO:1904960)
- senC (Protein SenC): involved in, IMP PMID:7592491

spheroidene biosynthetic process (biological process, GO:1901180)
- crtC: involved in, IDA PMID:12745254

Organism: Rhodobacter capsulatus SB 1003
